ZFHX3 (zinc finger homeobox 3)
Homo sapiens, ChEA3 tissue library, innate immunity

Content: genes co-expressed with the factor in samples of this tissue

Co-expressed genes (300):
ATP7B, STUM, HOXC12, FEZF2, IGHJ2P, GLRX5, SAMD13, KCNG2, PLLP, FAM201B, SMIM5, NRSN1, ZNF75A, NLRP7, H4C11, PPEF2, RP11-395E19.4, ANKRD30BL, PROB1, SCT, AMN, IGHD3-10, ZFAT, IGHJ1P, H2AC20,
TRBV1, H4C6, IGHD3-16, HRNR, H4C4, SACK1A, H4C13, IGHD2-15, H2AC19, H2BC4, PAFAH2, H3C11, DUX4L8, ERLN, ZNF354B, IGHD2-8, MYCL, CSKMT, DUX4L4, KLHL33, H4C2, RP11-356M20.1, H2AC21, H2AC15, KHK,
RPS6KA4, ASAH2B, CLIC3, H1-2, CTD-2547E10.6, DNM1P47, H4C8, CTD-2547E10.3, LRRC26, H3C13, FOXB2, TXNDC5, LIME1, IRF7, SLA2, MMP23B, H2AC8, WNT10A, H2AC16, H4C5, H2BC18, TRDV3, H1-4, AC018634.9, CLEC4C,
WARS1P1, IGHD3-9, KCNA5, DRD4, HAO1, ITM2C, MZB1, IGHD3-22, LDC1P, ZP1, KCNK16, H2BC15, FIGNL2, FUT7, AC005086.3, IFNLR1, H2BC6, C2orf78, DUX4L25, TMIGD2, RP1-34B20.21, CCR2, AKT2, GUCY1A1, PLCG2,
H4C7, PTCH2, LILRA4, RP5-1092L12.2, H1-3, PHB2, SNX29P1, IGHJ1, PTCRA, RP11-598D12.5, DUX4L9, IFNA22P, AZIN2, FAM53B, H3C10, MAP2K6, SIDT1, ABHD15, H1-5, NEK8, ARL5C, MBOAT4, KCTD19, GALNT3, IFNWP5,
NHLRC4, CTD-2515C13.1, PLAC8, SP8, LNPEP, AC008984.6, ITCH, CARD11, CCDC186, PCED1CP, GZMB, GAPT, RP11-368J21.4, TTC39A, H2BC11, IFNWP18, RP11-69H7.4, NDUFS5P5, H2BC3, BNIP3P41, IFNA2, RP11-558F24.2, FHIP1A, RP11-17E4.1, RRBP1,
RP11-1348G14.6, KDM5A, IFNWP9, SH2D7, CARMIL2, CIB2, IGLJ5, TTI2, ZNF736, TLR7, SPATA24, GRAMD1B, RASD1, RECQL5, ACP4, IKZF2, MRPL51P2, PIK3CG, KCTD5, RP11-216N14.5, RP11-293A21.2, TXNP6, UQCRBP1, ARHGAP27, SETX,
MLECP1, CD2AP, H2AC17, FAABTP, SSTR3, H2BC8, IFNA6, SIT1, NGLY1, ZNF727, CLECL1, CRELD2, CIMIP2A, MMP23A, RPS27, CDYL, RHEX, SLC15A4, RP1-85D24.1, DUX4L20, DUX4L22, DUX4L23, DUX4L24, TMC5, SCARA5,
H2AC7, GSG1L, INTS6, INPP4A, SMPD3, H2BC12, MTMR1, PLEKHG6, IFNA8, OFD1, TRAF4, REPIN1, IDH3A, FAM43A, ZNF852, TEP1, H2BC9, NTN3, PHEX, AC005041.11, DSN1, FCHSD2, PRAMEF26, SCAND3P1, MED6P1,
PIK3CD, C2CD4D, RPL21P119, MCCD1, IFNA11P, SPIB, MDN1, TP53TG5, HMGB1P17, TCF4, PLD4, EPHA2, GRID2IP, VPS13D, SMU1, H2BC5, NIN, SKOR2, LIMD1, LRRC14B, EPS8L2, ST6GALNAC4, H2AC4, RP11-385J1.3, SPCS1,
GRIN1, ATP5PD, IFNA17, SFT2D2, ZNF805, THAP12P5, SNX18, FRYL, SLC12A3, WDR38, ERN1, COL26A1, CTAGE6, TASL, CCDC102A, GMPPB, PRR25, OSBPL10, H2AC14, POM121L12, UTRN, AKNA, SEC61B, MACC1, IFNA7,
UGCG, AC138028.1, CLIC5, MYOM1, URAD, LTB, PRKCB, IL12A, NR5A2, CYCSP23, SUSD1, ACY3, TUBGCP6, L3MBTL3, DHTKD1, POLB, TMEM267, TLR9, BTAF1, PLCXD2, MALL, CUEDC1, TDRD1, SLC9A7, COL24A1
